# purine nucleobase transmembrane transporter activity (GO:0005345)

Organism: Homo sapiens
Source: miEAA, GO Annotations indirect mature

microRNAs (103):
hsa-miR-103a-3p hsa-miR-106a-3p hsa-miR-106a-5p hsa-miR-106b-5p hsa-miR-107 hsa-miR-1193 hsa-miR-122-3p hsa-miR-1224-3p hsa-miR-1225-5p hsa-miR-1244 hsa-miR-1245b-3p hsa-miR-1261 hsa-miR-1281 hsa-miR-1301-3p hsa-miR-17-5p hsa-miR-186-5p hsa-miR-1976 hsa-miR-208a-5p hsa-miR-208b-5p hsa-miR-20a-5p hsa-miR-20b-5p hsa-miR-26b-5p hsa-miR-302a-3p hsa-miR-302b-3p hsa-miR-302c-3p
hsa-miR-302d-3p hsa-miR-302e hsa-miR-3121-5p hsa-miR-3130-3p hsa-miR-3133 hsa-miR-3194-5p hsa-miR-3663-5p hsa-miR-3682-5p hsa-miR-371a-5p hsa-miR-371b-5p hsa-miR-372-3p hsa-miR-372-5p hsa-miR-373-3p hsa-miR-373-5p hsa-miR-378a-5p hsa-miR-421 hsa-miR-4253 hsa-miR-4275 hsa-miR-4279 hsa-miR-432-3p hsa-miR-433-3p hsa-miR-4470 hsa-miR-4485-5p hsa-miR-4506 hsa-miR-450b-5p
hsa-miR-4703-3p hsa-miR-4705 hsa-miR-4709-5p hsa-miR-4719 hsa-miR-4722-3p hsa-miR-4731-3p hsa-miR-4731-5p hsa-miR-4789-5p hsa-miR-4790-3p hsa-miR-4793-3p hsa-miR-4801 hsa-miR-4802-3p hsa-miR-490-5p hsa-miR-497-3p hsa-miR-5047 hsa-miR-5089-5p hsa-miR-512-3p hsa-miR-5197-5p hsa-miR-519d-3p hsa-miR-520a-3p hsa-miR-520b-3p hsa-miR-520c-3p hsa-miR-520d-3p hsa-miR-520e-3p hsa-miR-520g-3p
hsa-miR-520h hsa-miR-526b-3p hsa-miR-544a hsa-miR-548aa hsa-miR-548ap-3p hsa-miR-548t-3p hsa-miR-5589-5p hsa-miR-5683 hsa-miR-6131 hsa-miR-616-5p hsa-miR-619-5p hsa-miR-640 hsa-miR-6506-5p hsa-miR-6516-5p hsa-miR-6727-3p hsa-miR-6747-3p hsa-miR-6778-3p hsa-miR-6782-3p hsa-miR-6790-3p hsa-miR-6807-5p hsa-miR-6821-3p hsa-miR-6843-3p hsa-miR-6848-3p hsa-miR-6849-3p hsa-miR-6862-5p
hsa-miR-7156-3p hsa-miR-767-5p hsa-miR-93-5p
